GO term: origin recognition complex
Species: Sus scrofa
Database: Gene Ontology annotations
Description: A multisubunit complex that is located at the replication origins of a chromosome.
Identifier: GO:0000808
Synonyms: ORC; origin of replication recognition complex
Parent terms: is a protein-containing complex; part of chromosome
Child terms with annotated genes: nuclear origin of replication recognition complex (7)
Aspect: cellular component
Evidence codes: IEA electronic annotation

Genes annotated directly: part of, IEA (6):
ORC6 ORC3 ORC1 ORC4 ORC2 ORC5

Further genes annotated to more specific terms (1):
- LRWD1 (leucine rich repeats and WD repeat domain containing 1)
